# MP:0009006 prolonged estrous cycle

Organism: Mus musculus
Source: Enrichr library MGI Mammalian Phenotype 2017
Set type: genes associated with a phenotype

Genes (27):
Adcyap1r1 AKR1C3 Bmal1 C3 Cftr Chrna7 Chst8 Clock Csf1 Csf1r Csf2 Eef2k Fshr Ghr Gnrhr Hoxa5 Il2rg Il5 Insl3 Lep Magel2 Ncoa3 Nos3 Per2 Prl
Thra Tiparp
